helicase activity
Pseudomonas aeruginosa PAO1, Gene Ontology annotations

Catalysis of the reaction: ATP + H2O = ADP + phosphate, to drive the unwinding of a DNA or RNA helix.

Identifier: GO:0004386
Synonyms: ATP-dependent helicase activity
Parent terms: is a nucleic acid conformation isomerase activity; is a catalytic activity, acting on a nucleic acid; is a ATP-dependent activity
Child terms with annotated genes: DNA helicase activity (16); RNA helicase activity (7); DNA/RNA helicase activity (1)
Aspect: molecular function
Evidence codes: IBA biological aspect of ancestor; IEA electronic annotation

Genes annotated directly (1):
- PA3297 (ATP-dependent helicase): enables, IBA

Genes annotated directly: enables, IEA (13):
- dnaB (replicative DNA helicase)
- PA1045 (ATP-dependent DNA helicase DinG)
- PA1405 (helicase)
- PA1866 (hypothetical protein)
- PA2727 (pseudo)
- PA3272 (ATP-dependent DNA helicase)
- PA3961 (ATP-dependent helicase)
- recB (exodeoxyribonuclease V subunit beta)
- recD (exodeoxyribonuclease V subunit alpha)
- recQ (ATP-dependent DNA helicase RecQ)
- rep (ATP-dependent DNA helicase Rep)
- rho (transcription termination factor Rho)
- uvrD (DNA-dependent helicase II)

Further genes annotated to more specific terms (13):
- dbpA (ATP-dependent RNA helicase DbpA)
- PA0428 (ATP-dependent RNA helicase)
- PA1372 (hypothetical protein)
- PA2613 (recombination factor protein RarA)
- PA2840 (ATP-dependent RNA helicase)
- PA3466 (ATP-dependent RNA helicase)
- PA3950 (ATP-dependent RNA helicase)
- priA (primosome assembly protein PriA)
- recC (exodeoxyribonuclease V subunit gamma)
- recG (ATP-dependent DNA helicase RecG)
- rhl (ATP-dependent RNA helicase RhlB)
- ruvA (Holliday junction ATP-dependent DNA helicase RuvA)
- ruvB (Holliday junction ATP-dependent DNA helicase RuvB)
